# nucleus of the caudal commissure

Organism: Danio rerio
Source: Alliance of Genome Resources curated wild-type expression
Aspect: zebrafish anatomy

A cluster of neurons first visible in the embryonic diencephalon located in the dorsolateral brain just posterior to the posterior commissure,  that project growth cones ventrally along the posterior commissure to the anterior tegmentum where the PC intersects two longitudinal tracts, the tract of the postoptic commissure (TPOC) and the medial longitudinal fasciculus (MLF). Once at the intersection, nuc PC growth cones turn posteriorly onto the TPOC in the dorsal tegmentum and follow it to the hindbrain.

Genes expressed here (4):
- pou4f1 (POU class 4 homeobox 1): (Pharyngula:Prim-5, RNA in situ) PMID:25179866
- drgx (dorsal root ganglia homeobox): (Segmentation:20-25 somites, RNA in situ) PMID:25179866; (Pharyngula:Prim-5, RNA in situ) PMID:25179866
- tlx3a (T cell leukemia homeobox 3a): (Pharyngula:Prim-5, RNA in situ) PMID:25179866
- isl1a (ISL LIM homeobox 1a): (Segmentation:20-25 somites, RNA in situ) PMID:25179866; (Pharyngula:Prim-5, RNA in situ) PMID:25179866

Identifier: ZFA:0005850
Synonyms:  nuc PC; nucleus of posterior commissure
Parent terms: is a diencephalic nucleus
